regulation of viral transcription
Sus scrofa, Gene Ontology annotations

Any process that modulates the frequency, rate or extent of the transcription of the viral genome.

Identifier: GO:0046782
Parent terms: is a regulation of viral process
Regulates: regulates viral transcription
Child terms with annotated genes: negative regulation of viral transcription (4); positive regulation of viral transcription (3)
Aspect: biological process
Evidence codes: IEA electronic annotation

Genes annotated directly (1):
- TARBP2 (TARBP2 subunit of RISC loading complex): involved in, IEA

Further genes annotated to more specific terms (7):
- TRIM27 (tripartite motif containing 27)
- LARP7 (La ribonucleoprotein 7, transcriptional regulator)
- HEXIM1 (HEXIM P-TEFb complex subunit 1)
- RSF1 (remodeling and spacing factor 1)
- MDFIC (MyoD family inhibitor domain containing)
- UBP1 (upstream binding protein 1)
- DHX9 (DExH-box helicase 9)
